# SNRNP35

Organism: Homo sapiens
Source: miEAA, NPInter mature

microRNAs (7):
hsa-miR-106a-3p, hsa-miR-186-3p, hsa-miR-20b-3p, hsa-miR-340-5p, hsa-miR-5590-3p, hsa-miR-877-3p, hsa-miR-93-3p
